# antennal coeloconic sensillum ac4

Organism: Drosophila melanogaster
Source: FlyBase phenotype annotations (phenotypic class, or the anatomical structure affected)

Coeloconic olfactory sensillum of the antenna that houses the dendrites of olfactory receptor neurons (ORNs) Ir84a, Ir76a and Ir75d (Benton et al., 2009; Grabe et al., 2016).There are more of these sensilla in females than males (Grabe et al, 2016).

Genes whose perturbation gives this phenotype (1):
- ham (hamlet): ham<1> (somatic clone) PMID:22197833

Identifier: FBbt:00110023
Parent terms: is a antennal coeloconic sensillum C3
